Organism: Bos taurus
Source: Gene Ontology annotations
Aspect: molecular function
Evidence codes: IEA electronic annotation

Genes annotated directly (3):
- MSH2 (mutS homolog 2): contributes to, IEA
- RECQL4 (RecQ like helicase 4): enables, IEA
- OGG1 (8-oxoguanine DNA glycosylase): enables, IEA

Further genes annotated to more specific terms (3):
POT1, WRN, BLM

GO term: oxidized purine DNA binding
Binding to a DNA region containing an oxidized purine residue.
Identifier: GO:0032357
Synonyms: oxidised purine DNA binding; oxidized purine base DNA binding; oxidized purine nucleobase DNA binding
Parent terms: is a oxidized DNA binding
Child terms with annotated genes: 8-hydroxy-2'-deoxyguanosine DNA binding (3)
